Gene set: prolymphocytic leukemia
Species: Homo sapiens
Database: Harmonizome dataset DISEASES Text-mining Gene-Disease Association Evidence Scores
Set type: disease
Association: gene-disease associations from automated text-mining of biomedical literature
Measurement: association by text-mining

Genes (98):
TCL1A, CD52, CD5, MTCP1, TCL1B, CD7, CD22, CD19, ATM, CCND1, PLEKHA2, TRAC, ACP3, FBXW10, CD4, SIGLEC10, MRO, ITGAE, CD79B, PANX3, CMC4, AGO2, ADA, RAB1A, BCL3,
CD38, IGHV3-9, IL2, ITGAX, IL2RA, TARP, IGHV5-51, JAK3, GPRC5A, MYBL1, TP53, PNP, IGHV4-39, PLIN3, CHL1, NCAM1, KAT6A, AKT1, MS4A1, SULF2, ICOSLG, NPAT, B2M, PLEK, ITGAM,
CHEK2, SULF1, POU2AF1, B3GAT1, IFITM1, ABCB4, ANXA1, SOX11, PREB, ETV6, ETS1, MYC, OSTC, LCK, TNFSF8, BCL6, RAD52, FMOD, SEPTIN9, JAK1, CD33, CD37, ICAM1, DNTT, CR2,
CSF2RA, PTER, CD24, CD8B, IGLV7-43, CD200, CD59, ETS2, SHMT1, MARK2, MVP, ALK, CD86, MKI67, CD2, CIITA, IL2RG, ABCB1, CSF2, TRAF3, APEH, STAT5B, GRM1
